# Tricuspid atresia

Organism: Homo sapiens
Source: Enrichr library Rare Diseases AutoRIF Gene Lists
Set type: genes associated with a disease
Resource: https://amp.pharm.mssm.edu/geneshot/

Genes (99):
- TBX1 (T-box transcription factor 1)
- PTS (6-pyruvoyltetrahydropterin synthase)
- HIRA (histone cell cycle regulator)
- ERAS (ES cell expressed Ras)
- COIL (coilin)
- CD4 (CD4 molecule)
- ZIC3 (Zic family zinc finger 3)
- NFATC1 (nuclear factor of activated T cells 1)
- DOLK (dolichol kinase)
- PITX2 (paired like homeodomain 2)
- BAX (BCL2 associated X, apoptosis regulator)
- HP (haptoglobin)
- CAD (carbamoyl-phosphate synthetase 2, aspartate transcarbamylase, and dihydroorotase)
- NEB (nebulin)
- NKX2-5 (NK2 homeobox 5)
- GJA1 (gap junction protein alpha 1)
- CAST (calpastatin)
- MMP2 (matrix metallopeptidase 2)
- RET (ret proto-oncogene)
- KY (kyphoscoliosis peptidase)
- TBX20 (T-box transcription factor 20)
- MAL (mal, T cell differentiation protein (MAL blood group))
- FBN1 (fibrillin 1)
- HEY2 (hes related family bHLH transcription factor with YRPW motif 2)
- TAT (tyrosine aminotransferase)
- PALM (paralemmin)
- SELL (selectin L)
- C3 (complement C3)
- APCS (amyloid P component, serum)
- VHL (von Hippel-Lindau tumor suppressor)
- GATA4 (GATA binding protein 4)
- APC (APC regulator of Wnt signaling pathway)
- GALE (UDP-galactose-4-epimerase)
- ADA (adenosine deaminase)
- LPA (lipoprotein(a))
- ECD (ecdysoneless cell cycle regulator)
- ACE (angiotensin I converting enzyme)
- NMS (neuromedin S)
- HAND2 (heart and neural crest derivatives expressed 2)
- CDKN1B (cyclin dependent kinase inhibitor 1B)
- TTPA (alpha tocopherol transfer protein)
- CR1 (complement C3b/C4b receptor 1 (Knops blood group))
- CTNNB1 (catenin beta 1)
- BMP5 (bone morphogenetic protein 5)
- SMS (spermine synthase)
- NRP1 (neuropilin 1)
- AGA (aspartylglucosaminidase)
- REL (REL proto-oncogene, NF-kB subunit)
- SDHB (succinate dehydrogenase complex iron sulfur subunit B)
- ABO (ABO, alpha 1-3-N-acetylgalactosaminyltransferase and alpha 1-3-galactosyltransferase)
- REN (renin)
- MT-ND1 (mitochondrially encoded NADH dehydrogenase 1)
- OSCAR (osteoclast associated Ig-like receptor)
- SCN5A (sodium voltage-gated channel alpha subunit 5)
- TBX5 (T-box transcription factor 5)
- MOK (MOK protein kinase)
- TBX3 (T-box transcription factor 3)
- FLT4 (fms related receptor tyrosine kinase 4)
- EVC (EvC ciliary complex subunit 1)
- BMP2 (bone morphogenetic protein 2)
- MMP9 (matrix metallopeptidase 9)
- WASL (WASP like actin nucleation promoting factor)
- MIP (major intrinsic protein of lens fiber)
- MYH6 (myosin heavy chain 6)
- STS (steroid sulfatase)
- PTER (phosphotriesterase related)
- IDE (insulin degrading enzyme)
- RAN (RAN, member RAS oncogene family)
- SDHD (succinate dehydrogenase complex subunit D)
- KCNQ1 (potassium voltage-gated channel subfamily Q member 1)
- KDR (kinase insert domain receptor)
- ADO (2-aminoethanethiol dioxygenase)
- IDS (iduronate 2-sulfatase)
- SCD (stearoyl-CoA desaturase)
- BMP7 (bone morphogenetic protein 7)
- NODAL (nodal growth differentiation factor)
- MESP1 (mesoderm posterior bHLH transcription factor 1)
- JAG1 (jagged canonical Notch ligand 1)
- LARS1 (leucyl-tRNA synthetase 1)
- ZFPM2 (zinc finger protein, FOG family member 2)
- KCNH2 (potassium voltage-gated channel subfamily H member 2)
- CFD (complement factor D)
- IRX1 (iroquois homeobox 1)
- NOTO (notochord homeobox)
- CFC1 (cryptic, EGF-CFC family member 1)
- ICAM1 (intercellular adhesion molecule 1)
- EGF (epidermal growth factor)
- TRAM1 (translocation associated membrane protein 1)
- SDHC (succinate dehydrogenase complex subunit C)
- TEF (TEF transcription factor, PAR bZIP family member)
- BSG (basigin (Ok blood group))
- VEGFA (vascular endothelial growth factor A)
- SDHA (succinate dehydrogenase complex flavoprotein subunit A)
- HAND1 (heart and neural crest derivatives expressed 1)
- RHO (rhodopsin)
- TMEM127 (transmembrane protein 127)
- BAD (BCL2 associated agonist of cell death)
- PVR (PVR cell adhesion molecule)
- SRI (sorcin)
